Gene set: Human rhinovirus A44 2C (P2-C)
Species: Homo sapiens
Database: Enrichr library Virus-Host PPI P-HIPSTer 2020
Set type: human proteins that interact, or are predicted to interact, with a virus or viral protein
Resource: http://phipster.org/

Genes (29):
AFG2B, ATM, ATP5F1B, BCS1L, BRCA1, CFTR, GRB2, HDAC1, KATNAL2, MCM7, NFKBIA, PAICS, PSMC4, PSMD4, SFN, SRC, STAT1, STAT3, TAP2, TERF1, TERF2, TK1, VCP, YWHAB, YWHAE,
YWHAG, YWHAH, YWHAQ, YWHAZ
